Organism: Homo sapiens
Source: Enrichr library Rummagene transcription factors
Set type: gene sets mined from supplementary tables of open-access papers
Resource: https://rummagene.com/

Genes (1135):
ABCB10, ABCB6, ABCC4, ABCC9, ABI3, ABT1, ACAD8, ACADM, ACE, ACHE, ACO2, ACOX1, ACOX3, ACP3, ACP5, ACSS2, ACTG1, ACTR3, ACYP2, ADAM22, ADCY9, ADRA1B, AGPS, AHCYL1, AHSG,
AIFM1, AIMP2, AKAP1, AKAP10, AKAP9, AKR1A1, AKR7A2, AKR7A3, AKR7L, ALDH2, ALDH9A1, ALG5, ALOXE3, AMD1, AMMECR1, AMPD2, AMPD3, ANAPC10, AP4B1, AP4E1, AP4M1, AP4S1, APBA3, APC, APEX1,
APP, APPL1, AQR, ARF1, ARF4, ARFGAP2, ARFIP2, ARFRP1, ARHGEF7, ARID4A, ARL1, ARL6IP5, ARPC4, ARPP19, ARRB2, ARSB, ASAH1, ASB1, ASB16, ASCL2, ASH2L, ATF4, ATF6, ATF7, ATG12,
ATM, ATP1A2, ATP5F1B, ATP5F1C, ATP5F1E, ATP5F1EP2, ATP5MC2, ATP5PB, ATP5PO, ATP6V1D, ATP6V1G2, ATXN10, AVP, AZIN1, BARD1, BAX, BAZ1B, BBC3, BCAT1, BCCIP, BCKDHB, BCL2L12, BCL3, BIRC3, BIRC6,
BIRC8, BLK, BLM, BLZF1, BMP4, BSG, BTBD1, BTN2A1, BTN2A2, BTN2A3P, BUB1, BZW1, CACNB1, CACNG3, CACYBP, CAD, CALM2, CALR, CAPZA1, CASP8AP2, CASP9, CBS, CBX1, CBX3, CBX5,
CCDC6, CCHCR1, CCKBR, CCNB1, CCNC, CCND2, CCT5, CCT7, CCT8, CD164, CD180, CD2AP, CD63, CD79B, CDC16, CDC25A, CDC25B, CDC25C, CDC6, CDK16, CDK4, CDK6, CDKL3, CDKN1B, CDKN2A,
CDKN2B, CEACAM1, CEACAM5, CEACAM6, CEACAM7, CEBPA, CEBPZ, CEP83, CEPT1, CFDP1, CH25H, CHD1L, CHERP, CHRNB1, CIAO1, CIB1, CIRSR, CISH, CKS2, CLCN2, CLCN3, CLCN6, CLINT1, CLN3, CLNS1A,
CLP1, CMAS, CNDP2, CNOT4, CNOT9, CNPY2, CNTN2, COL4A1, COL4A2, COPS2, COPS3, CORO1C, COX15, COX7A2L, COX7C, CPSF1, CR2, CRADD, CRAT, CREB1, CREBL2, CRIPT, CSDE1, CSF2RB, CST5,
CSTB, CSTF3, CTDSP1, CTSC, CTSF, CUL5, CUTA, CWC27, CXCL1, CXCL16, CXCL2, CXCL3, CXXC1, CYB561D2, CYBA, CYTH2, CYTIP, DAP3, DAXX, DBI, DBP, DCAF8, DCK, DCTN3, DCTN4,
DDB1, DDX1, DDX10, DDX11, DDX11L8, DDX12P, DDX17, DDX18, DDX3X, DDX41, DDX5, DEF6, DEGS1, DFFA, DGCR6, DGCR6L, DIABLO, DKC1, DMAC2L, DMAP1, DMTF1, DNAI1, DNAJA2, DNTT, DPAGT1,
DPM1, DPM2, DPY30, DPYSL3, DRC4, DRG1, DYNC1LI1, E2F1, E2F3, EEA1, EEF1E1, EGR3, EIF2S1, EIF2S3, EIF2S3B, EIF3C, EIF3CL, EIF3I, EIF3K, EIF4A1, EIF4B, EIF4E, EIF4E2, EIF4EBP2, EIF4H,
EIF5A2, ELAVL1, ELK1, ELL, ELOA, ELOVL1, EMC8, EMP1, ENDOG, ENO1, ENO2, ENOPH1, ENTPD7, EPB42, EPC1, EPHX1, EPM2A, ERBB2, ERCC6, ERF, ERLIN1, ERO1A, ESD, ETF1, ETFA,
EXO1, EXOSC8, FADS3, FAH, FAM149A, FANCF, FASN, FBXO5, FCHSD2, FECH, FGF9, FGFR4, FKBP2, FLOT2, FOSL1, FOXM1, FPGS, FRY, FTSJ1, FUT1, FXN, FXR1, FXR2, FZD5, GABARAP,
GABPA, GAK, GAL, GALC, GALT, GAPDH, GASK1B, GATB, GCFC2, GCLC, GDAP1, GDE1, GEMIN2, GGH, GINS1, GINS2, GLA, GLRA3, GLT8D1, GMDS, GMIP, GNA12, GNB1L, GNL1, GNL3,
GNS, GOLGA5, GOLPH3, GPN3, GPR132, GPR4, GPSM3, GRK4, GSK3B, GSTO1, GSTP1, GTF2H2, GTF2H2C, GTF2H2C_2, GTF3C4, GTF3C5, H2AC18, H2AC19, H2AC4, H2AC7, H2AC8, H2AX, H2AZ1, H2BC11, H2BC13,
H2BC5, H4C1, H4C11, H4C12, H4C13, H4C14, H4C15, H4C16, H4C2, H4C3, H4C4, H4C5, H4C6, H4C8, H4C9, H6PD, HADHB, HARS1, HAX1, HBA1, HBA2, HBB, HBD, HBP1, HCFC2,
HDAC3, HDAC6, HERC1, HERPUD1, HES1, HIF1A, HINT1, HLA-DRB1, HLA-DRB3, HLA-DRB4, HLA-DRB5, HMBS, HMG20A, HMGA1, HMGN2, HMMR, HMOX1, HNRNPA1, HNRNPA1L2, HNRNPA1L3, HNRNPA2B1, HNRNPDL, HNRNPUL1, HOOK2, HOXD13,
HOXD3, HS3ST2, HSD11B2, HSF2BP, HSP90B1, HSP90B2P, HSPA14, HSPA4, HSPA8, HSPA9, HSPD1, HSPE1, ICAM1, ID2, ID3, IDH3B, IER2, IER5, IFI30, IFNAR1, IFNGR1, IFRD2, IGBP1, IGBP1C, IL11RA,
IL13, IL17C, IL2, ILK, IMPA2, ING1, INSM1, INSR, IQGAP3, IRF2, IRF3, IRF4, IRF9, ISG20, ITGA6, ITGB1, ITGB3BP, IVNS1ABP, JARID2, JRKL, JUNB, KCNH4, KDM5A, KDM5C, KEAP1,
KHK, KHSRP, KIF15, KIF20A, KIF20B, KLF1, KLK10, KPNA3, LAGE3, LAIR1, LAIR2, LAMC1, LAMP1, LAMTOR5, LANCL1, LATS1, LBR, LDHA, LIPT1, LMNA, LMX1B, LNPEP, LSM1, LSP1, LSR,
LTA4H, LTB, LZTFL1, LZTR1, M6PR, MACROH2A1, MAD2L1, MADD, MAEA, MAFF, MAGEA1, MAGEA10, MAGEA11, MAGEA12, MAGEA2, MAGEA2B, MAGEA3, MAGEA4, MAGEA6, MAGEA8, MAGEA9, MAGEA9B, MAGOH, MAN2A1, MAN2A2,
MANF, MAP2K5, MAP2K7, MAP3K20, MAP3K5, MAP4K5, MAPK7, MAPRE1, MAPRE2, MAT2A, MAT2B, MBD1, MBD4, MBNL1, MCCC2, MCL1, MCM3, MCM5, MCM7, MCRS1, MDH1, MDM2, MED17, MEIS1, MEIS2,
MELTF, MEN1, MET, METTL1, METTL13, MFAP1, MFNG, MGAT2, MGST1, MKLN1, MKNK1, MKRN1, MKRN4P, MLX, MLXIP, MMP15, MMP8, MNX1, MOCS2, MOCS3, MPC1, MPHOSPH6, MPO, MRPL10, MRPL40,
MRTO4, MSH2, MSN, MST1, MST1L, MST1R, MT1X, MT2A, MT3, MTERF1, MTF2, MTHFD1, MTHFR, MTHFS, MTOR, MTPN, MUC1, MUC5B, MYBL2, MYCBP, MYCL, MYCLP1, MYCT1, NAA38, NACA,
NAGA, NAGPA, NAP1L1, NAT10, NBN, NBR1, NCAPG, NCBP1, NCBP2, NCBP2L, NDRG1, NDUFA1, NDUFA2, NDUFA6, NDUFB2, NDUFB3, NDUFB4, NDUFB5, NDUFB6, NDUFS1, NDUFS6, NEFM, NFAT5, NFIL3, NFKB1,
NFKBIB, NFKBIL1, NFS1, NGB, NHERF2, NID1, NIT1, NME1, NME1-NME2, NME2, NME2P1, NOD1, NOL7, NOP2, NOTCH4, NPM1, NPRL2, NR1D1, NR6A1, NRAS, NTHL1, NTN3, NUBP1, NUBP2, NUCLEOLIN,
NUDT6, NUFIP1, NUP153, NUP155, NUP54, NUP62, NUP88, NXT1, OAZ1, OCA2, OCIAD1, ODC1, OGA, OLA1, P3H1, PA2G4, PAICS, PAIP2, PAPPA, PARG, PARP1, PARP2, PARP3, PAX3, PCBD2,
PCM1, PCMT1, PCNA, PCNP, PCYT1A, PDCD10, PDE4C, PDE6D, PDGFB, PDHA1, PDK2, PDK3, PDPK1, PDPK2P, PER1, PEX11B, PEX14, PEX16, PEX3, PEX6, PFDN6, PFKFB4, PFN1, PHB1, PHB2,
PIAS1, PIGF, PIGP, PIK3C3, PINK1, PKM, PKN2, PKP1, PLA2G15, PLA2G4A, PLA2G6, PLOD3, PLXNC1, PMM2, PMPCB, PMS1, PMVK, PNO1, POLB, POLD2, POLD4, POLE3, POLH, POLR1B, POLR1D,
POLR1H, POLR3A, POLR3D, POLR3G, POLR3K, POMT2, POU2F1, PPA1, PPAT, PPFIA1, PPIA, PPID, PPIE, PPP1CB, PPP1R12A, PPP1R12C, PPP1R3D, PPP1R7, PPP2CA, PPP2R1B, PPP3CA, PPP6C, PPT2, PQBP1, PRDM8,
PRDX3, PRDX5, PREP, PRKAB1, PRKAB2, PRKCSH, PRKDC, PRKRA, PRMT5, PRPS2, PRPSAP1, PRTN3, PSAP, PSEN2, PSG1, PSG3, PSG4, PSG6, PSG7, PSG8, PSG9, PSMA1, PSMA5, PSMB1, PSMB5,
PSMB7, PSMC4, PSMC5, PSMD10, PSMD14, PSMD3, PSMD5, PSMD7, PSMD8, PSME3, PSMG1, PTDSS1, PTGER2, PTGES3, PTMA, PTOV1, PTP4A1, PTP4A2, PTPA, PTPN1, PTPN6, PWP1, PXYLP1, PYCARD, PYCR1,
PYCR2, QDPR, RAB11A, RAB1A, RAB3A, RAB3GAP2, RAB5IF, RAB8A, RABGEF1, RAC2, RAD51, RAD51AP1, RAD54L, RANBP3, RAP2B, RAPGEF6, RARA, RARB, RBBP4, RBBP8, RBL1, RBM15B, RBM3, RBM39, RBM4,
RCC1, RCL1, RECQL, RECQL5, RFC2, RFX5, RGL2, RGS2, RHEB, RHOG, RIDA, RIGI, RIOX2, RIPK2, RIPPLY3, RLN1, RLN2, RNASET2, RNF141, RNF4, RNF7, RNFT1, RNPS1, RPL13, RPL13A,
RPL15, RPL18, RPL19, RPL22, RPL26, RPL26L1, RPL27, RPL27A, RPL3, RPL31, RPL32, RPL37, RPL4, RPL5, RPL8, RPL9, RPP30, RPS13, RPS15, RPS16, RPS17, RPS19, RPS20, RPS21, RPS25,
RPS26, RPS26P11, RPS27A, RPS27L, RPS29, RPS5, RPS6, RPS6KA2, RPS6KA5, RPS6KB1, RRAGA, RRAS, RSL24D1, RXRB, RXYLT1, SAE1, SAP18, SAP30, SCAMP3, SCAND1, SCD, SCLY, SCML2, SCO1, SCOC,
SDF2, SDF2L1, SEC23B, SEC61B, SEC62, SERF1A, SERF1B, SERP1, SERPINB8, SERPINE1, SERPINE2, SERTAD1, SFMBT1, SFXN3, SGPL1, SH2D3C, SHMT1, SHPK, SIGMAR1, SIM2, SIRT1, SLA, SLBP, SLC12A2, SLC19A1,
SLC1A4, SLC22A3, SLC22A4, SLC25A11, SLC25A28, SLC25A3, SLC25A40, SLC26A4, SLC28A2, SLC31A1, SLC39A6, SLC39A7, SLC39A8, SLC43A1, SLC4A2, SLC5A6, SLC7A1, SLIT1, SMAD3, SMAD7, SMARCAD1, SMC1A, SMN1, SMN2, SNAPC1,
SNAPC3, SNRNP40, SNRPA, SNRPB, SNRPB2, SNRPD3, SNX3, SNX5, SOD1, SOS1, SOX12, SP4, SPAG5, SPAG6, SPAM1, SPAST, SPIB, SPTLC2, SQSTM1, SRD5A1, SREBF2, SRI, SRM, SRP54, SRP68,
SRPRA, SRRM2, SRSF1, SRSF11, SRSF2, SRSF5, SRSF7, SSB, ST6GALNAC4, STAT6, STK11IP, STK26, STMN1, STOML3, STUB1, STX16, STYXL1, SUCLG1, SUGT1, SUPT16H, SUPT5H, SURF6, SYK, SYMPK, SYNGR2,
SYPL1, TAGLN2, TCF12, TCIRG1, TERT, TESK1, TESK2, TFRC, TGFB1, TGFB2, TGFB3, TGIF2, THAP12, THBS4, THRAP3, TIMM10, TIMM23, TIMM23B, TIMM8A, TIMM9, TK1, TLE3, TLL2, TMED10, TMEM126A,
TNF, TNFAIP1, TOMM22, TOP1, TOPBP1, TP53, TPP2, TRAK2, TRAP1, TRAPPC3, TRIB1, TRIM25, TRIM3, TRMT13, TRMT6, TSC2, TSC22D3, TSEN34, TTC33, TTC4, TTC7A, TUBG1, TULP3, TUSC2, TXN,
TYK2, TYMP, TYMS, U2AF1, U2SURP, UBA52, UBAC1, UBE2C, UBE2D3, UBE2G2, UBE2K, UBL3, UBQLN1, UBXN1, UBXN8, UCHL1, UCP1, UCP3, ULBP1, ULBP2, ULBP3, UPRT, UQCR10, UQCRC2, UROD,
USO1, USP1, USP11, USP4, USPL1, UXT, VAMP1, VAMP2, VAPA, VASP, VCP, VDAC2, VDAC3, VGF, VHL, VPS29, VPS52, WDR36, WDR4, WDR46, WDR5, WNT10B, WT1, XIAP, XK,
XRCC6, YBX3, YIF1A, YWHAH, YY1, ZC3H14, ZFP36L1, ZFP36L2, ZFPL1, ZKSCAN5, ZKSCAN8, ZMPSTE24, ZNF12, ZNF124, ZNF136, ZNF142, ZNF146, ZNF174, ZNF267, ZNF274, ZNF35, ZNF410, ZNF451, ZNF593, ZNF670,
ZNF7, ZNF836, ZNF841, ZNF880, ZNG1A, ZNG1B, ZNG1C, ZNG1E, ZNG1F, ZPR1

Gene list: PMC9174882-EMMM-14-e15816-s004.xlsx-MYC GeneSigs-DANG BOUND BY MYC MYC
Study: PMC9174882
